metachromatic leukodystrophy
Xenopus laevis, Alliance of Genome Resources disease annotations

A sphingolipidosis characterized by the accumulation of sulfatides in cells, especially the myelin producing cells of the nervous system.

Identifier: DOID:10581
Synonyms: ARSA deficiency; arylsulfatase A deficiency; Arylsulfatase A Deficiency Disease; Cerebral sclerosis, Diffuse, Metachromatic Form; cerebroside sulfatase deficiency; Cerebroside Sulphatase Deficiency Disease
Parent terms: is a sphingolipidosis; is a Sulfatidosis; is a Hereditary Central Nervous System Demyelinating Diseases
Child terms with annotated genes: combined saposin deficiency (2)
Evidence codes: IEA electronic annotation

Associated genes (7):
- arsa.2.L (arylsulfatase A, gene 2 L homeolog): implicated via orthology, IEA based on ARSA (Hsa)
- arsa.L (arylsulfatase A, gene 1 L homeolog): implicated via orthology, IEA based on ARSA (Hsa)
- arsa.S (arylsulfatase A, gene 1 S homeolog): implicated via orthology, IEA based on ARSA (Hsa)
- mal.L (mal, T cell differentiation protein L homeolog): implicated via orthology, IEA based on MAL (Hsa)
- mal.S (mal, T cell differentiation protein S homeolog): implicated via orthology, IEA based on MAL (Hsa)
- psap.L (prosaposin (variant Gaucher disease and variant metachromatic leukodystrophy) L homeolog): implicated via orthology, IEA based on PSAP (Hsa)
- psap.S (prosaposin (variant Gaucher disease and variant metachromatic leukodystrophy) S homeolog): implicated via orthology, IEA based on PSAP (Hsa)
